# Chromosome Deletion

Organism: Homo sapiens
Source: Harmonizome dataset HuGE Navigator Gene-Phenotype Associations
Set type: phenotype
Association: gene-phenotype associations by automated GWAS curation
Measurement: genetic association by text-mining

Genes (217):
HYLS1, LRRTM2, DAZ1, CYFIP1, HOMER2, LOC100128966, APC, MTHFR, IDH2, PAK2, NR5A1, LOC100131361, ALDH1A1, UBE2D2, KIF2B, EZH2, HAPSTR1, SOX7, CCND1, TRPC7, JAK2, CNTNAP4, TP53, BICRA, DGCR2,
NBN, HNRNPU, CDKN2A, CYP2A6, ABCB1, DRD4, TGIF2LX, SNORD63, F12, FOXP2, HLA-DRB1, RHD, RTEL1, LOC100130172, PI4KA, DISC1, APBA2, PLXNA1, NIPA1, SNAI2, PTPRN2, RPL10AP10, CWF19L2, MT-ND1, DNAJC18,
GNB1L, PAFAH1B1, MIR874, AZF1, SETBP1, BRCA1, MED12, PHLDB1, HNRNPA1P13, COL4A1, RB1, MGMT, MSH2, LCE3C, RUNX1, GSTP1, JMY, USP9Y, HLX, AGT, KPNB1, SMAD4, BNC1, TBX1, CCDC26,
SLC1A1, LINC02900, BID, JAG1, GATA4, LBR, TNFRSF14, SNORA74A, FGFR3, LOC642262, STING1, LOC389332, DGCR8, KCNE2, STX1A, KCNQ1, OTX1, LMNA, CCR5, SNHG4, NQO1, LCE3B, KCNH2, ABCC6, NQO2,
PDGFA, MEF2C, EGFR, SLC6A4, GSTA1, TERT, CACNA1S, DUX4, ATM, CPEB1, CNTN5, NPM1, FGF6, KIT, MTAP, KCNA2, NRXN1, CHRFAM7A, AGTR1, TBR1, KMT2A, DRD3, NDE1, PROB1, FH,
LOC391834, DLG1, CYAT1, GCH1, VIPR2, FAM120C, PAIP2, SGCE, TSBP1, EYA2, AR, AURKA, SRSF2, DRD2, CTNNB1, CHST3, TWSG1, ASXL1, GSTT1, CBL, COL4A2, GNAS, CYP1A2, GJB2, MBD5,
MFAP4, CLDN5, MATR3, TLR2, COMT, BRAF, GSTM1, TNFRSF13B, ARL11, DNMT3A, ECSCR, GTF2I, WT1, MLH1, SYCE1, SPOCK2, DAZ2, CDKN2B, TSPY1, CRKL, SPATA24, NFATC1, KRAS, CDY1, NSD1,
ZFHX4, PCDH11X, SCN5A, SPINK1, CDKL5, HLA-C, FOXF2, KCNE1, NKX2-5, ADAMTS18, AXIN1, HRAS, CHRNA7, BCL9, MYH11, DRD1, FOXC1, NIPA2, XPO1, IDH1, ABCC1, HTR2A, MT-CYB, PHF8, BRCA2,
TUBGCP5, FLT3, WNK3, CYP2D6, ERCC2, CRHBP, MYOG, HLA-DQB1, TET2, AGAP1, NRAS, HINT1, BMPR1A, CGNL1, ACE, HTR1B, CFTR
